# ATP2B1

Organism: Homo sapiens
Source: miEAA, NPInter mature

microRNAs (112):
hsa-miR-103a-2-5p, hsa-miR-106a-3p, hsa-miR-106b-3p, hsa-miR-1197, hsa-miR-1244, hsa-miR-126-3p, hsa-miR-1265, hsa-miR-1272, hsa-miR-1283, hsa-miR-1301-3p, hsa-miR-130a-3p, hsa-miR-130b-3p, hsa-miR-1323, hsa-miR-142-3p, hsa-miR-146b-3p, hsa-miR-148b-3p, hsa-miR-153-3p, hsa-miR-17-3p, hsa-miR-181a-3p, hsa-miR-181b-5p, hsa-miR-181c-3p, hsa-miR-181d-5p, hsa-miR-186-3p, hsa-miR-191-3p, hsa-miR-1914-3p,
hsa-miR-196a-3p, hsa-miR-196b-3p, hsa-miR-199a-3p, hsa-miR-199b-3p, hsa-miR-19a-3p, hsa-miR-19b-1-5p, hsa-miR-19b-2-5p, hsa-miR-2052, hsa-miR-20a-3p, hsa-miR-20b-3p, hsa-miR-21-3p, hsa-miR-222-3p, hsa-miR-223-3p, hsa-miR-24-2-5p, hsa-miR-28-3p, hsa-miR-300, hsa-miR-301a-3p, hsa-miR-301b-3p, hsa-miR-302a-3p, hsa-miR-302c-3p, hsa-miR-3065-3p, hsa-miR-30a-3p, hsa-miR-30b-3p, hsa-miR-30c-1-3p, hsa-miR-30c-2-3p,
hsa-miR-30d-3p, hsa-miR-30e-3p, hsa-miR-3117-3p, hsa-miR-3129-5p, hsa-miR-3130-3p, hsa-miR-3139, hsa-miR-3143, hsa-miR-3148, hsa-miR-3169, hsa-miR-3201, hsa-miR-3202, hsa-miR-330-3p, hsa-miR-338-3p, hsa-miR-340-3p, hsa-miR-34a-3p, hsa-miR-363-3p, hsa-miR-371a-3p, hsa-miR-381-3p, hsa-miR-421, hsa-miR-4262, hsa-miR-4295, hsa-miR-4307, hsa-miR-4310, hsa-miR-454-3p, hsa-miR-489-3p,
hsa-miR-490-3p, hsa-miR-494-3p, hsa-miR-495-3p, hsa-miR-505-3p, hsa-miR-508-3p, hsa-miR-519a-3p, hsa-miR-519b-3p, hsa-miR-519c-3p, hsa-miR-519d-3p, hsa-miR-520g-3p, hsa-miR-520h, hsa-miR-526b-3p, hsa-miR-543, hsa-miR-545-3p, hsa-miR-548a-3p, hsa-miR-548e-3p, hsa-miR-548f-3p, hsa-miR-548l, hsa-miR-548n, hsa-miR-548o-3p, hsa-miR-556-3p, hsa-miR-562, hsa-miR-603, hsa-miR-615-3p, hsa-miR-628-3p,
hsa-miR-659-3p, hsa-miR-7-1-3p, hsa-miR-7-2-3p, hsa-miR-708-3p, hsa-miR-759, hsa-miR-767-3p, hsa-miR-873-5p, hsa-miR-885-3p, hsa-miR-888-3p, hsa-miR-93-3p, hsa-miR-935, hsa-miR-944
